# Rho-activating G protein-coupled receptor signaling pathway

Organism: Aspergillus nidulans FGSC A4
Source: Gene Ontology annotations
Aspect: biological process
Evidence codes: ISS sequence or structural similarity

A G protein-coupled receptor signaling pathway in which the signal is transmitted via the activation of Rho activity. Rho is a family of small (~21 kDa) signaling G proteins that include RhoA, Cdc42, and Rac1.

Genes annotated directly (1):
- rhoA: involved in, ISS

Identifier: GO:0160221
Parent terms: is a G protein-coupled receptor signaling pathway
